translation regulator activity
Candida albicans SC5314, Gene Ontology annotations

Any molecular function involved in the regulation of initiation, activation, perpetuation, repression or termination of polypeptide synthesis at the ribosome.

Identifier: GO:0045182
Parent terms: is a molecular_function
Aspect: molecular function
Evidence codes: IBA biological aspect of ancestor; IEA electronic annotation

Genes annotated directly (2):
- ASC1 (40S ribosomal protein RACK1): enables, IEA
- GIS2 (mRNA-binding translational activator): enables, IBA
